# Psychiatric Disorders

Organism: Homo sapiens
Source: miEAA, HMDD precursor

microRNAs (6):
- hsa-mir-132
- hsa-mir-137
- hsa-mir-146b
- hsa-mir-212
- hsa-mir-330
- hsa-mir-543
